microRNA set: GO0000188 inactivation of mapk activity
Species: Mus musculus
Database: miEAA, miRWalk GO mature

microRNAs (21):
- mmu-let-7b-5p
- mmu-miR-101a-3p
- mmu-miR-103-3p
- mmu-miR-107-3p
- mmu-miR-124-3p
- mmu-miR-126a-3p
- mmu-miR-149-5p
- mmu-miR-15a-5p
- mmu-miR-17-5p
- mmu-miR-19b-3p
- mmu-miR-223-3p
- mmu-miR-26a-5p
- mmu-miR-297a-5p
- mmu-miR-29b-3p
- mmu-miR-301b-3p
- mmu-miR-324-3p
- mmu-miR-340-5p
- mmu-miR-362-5p
- mmu-miR-425-5p
- mmu-miR-7b-5p
- mmu-miR-9-5p
